# molybdate ion transport

Organism: Gallus gallus
Source: Gene Ontology annotations
Aspect: biological process
Evidence codes: IEA electronic annotation

The directed movement of molybdate (MoO4 2-) ions into, out of or within a cell, or between cells, by means of some agent such as a transporter or pore. Molybdate is the bivalent anion derived from molybdic acid.

Genes annotated directly (1):
- MFSD5 (major facilitator superfamily domain containing 5): involved in, IEA

Identifier: GO:0015689
Parent terms: is a inorganic anion transport
